# mite infestation

Organism: Rattus norvegicus
Source: Rat Genome Database disease ontology annotations
Evidence codes: ISO sequence orthology

A parasitic ectoparasitic infectious disease that involves infestation of mites belonging to the family Sarcoptidae, Trombiculidae and Demodicidae.

Genes annotated directly (1):
- Tlr2 (toll-like receptor 2): ISO from CTD PMID:29253318

Further genes annotated to more specific terms (1):
Cat

Identifier: DOID:7894
Synonyms: acariasis; mange; mite infestations
Parent terms: is a parasitic ectoparasitic infectious disease
Child terms with annotated genes: scabies (1)
